Organism: Homo sapiens
Source: MSigDB C2, Enrichment Map gene sets

Genes (24):
DFFA, FADD, ARHGDIB, JUN, CASP10, RIPK2, PAK1, MAPK8, CASP6, PARP1, FAF1, PRKDC, CASP8, CASP3, SPTAN1, MAP3K1, RB1, PTPN13, MAP2K4, LMNA, LMNB2, FASLG, MAP3K7, DFFB

Pathway: BIOCARTA_FAS_PATHWAY
